Organism: Mus musculus
Source: miEAA, KEGG mature

microRNAs (11):
- mmu-miR-150-5p
- mmu-miR-155-5p
- mmu-miR-199a-5p
- mmu-miR-2139
- mmu-miR-3081-3p
- mmu-miR-466d-5p
- mmu-miR-466i-5p
- mmu-miR-466k
- mmu-miR-466l-5p
- mmu-miR-654-3p
- mmu-miR-9-5p

microRNA set: Virion - Human immunodeficiency virus
